# PMC3369932-pgen.1002751.s015.pdf-0-SMAD5 SMAD5

Organism: Homo sapiens
Source: Enrichr library Rummagene transcription factors
Set type: gene sets mined from supplementary tables of open-access papers
Resource: https://rummagene.com/

Genes (13):
CERS6 RYBP EPHA4 RPS6KA5 MAPK1 THRA TSC22D2 EPHA7 ZNF800 TBL1X RUNX1 ANKIB1 TBL1Y

Study: PMC3369932
